HOXC5 (homeobox C5)
Homo sapiens, ChEA3 tissue library, breast

Content: genes co-expressed with the factor in samples of this tissue

Co-expressed genes (300):
RP11-834C11.12, HOXC4, HOXC6, TMEM177, HOXC11, LAPTM4BP2, RBBP7, ATP5F1B, CCDC51, NOP16, HUS1B, ERVMER34-1, HOXC8, PES1, CKMT1A, TEDC2, RPS2P5, AHCY, PA2G4, RPSAP3, PPP5C, NPM3, MRM1, MRPL12, RP11-408P14.1,
NDUFB10, EIF5A, CCT3, HARS1, XRCC6, THOC3, CTD-2008P7.7, RP11-407P2.1, G6PC3, TIMM17A, CCDC187, CKMT1B, PSME3, SLC19A2, NDUFV2P1, POLDIP2, S100A16, C1QBP, ZNF214, HOXC13, SCAMP3, CDIPTOSP, AC005229.7, PRCC, TEX56P,
PRELID1, CHCHD6, RELL2, RHOXF1P3, PPP2R2C, IPO7P1, RPL22L1, SYBU, CCDC86, IARS2, ZNF511, GNPNAT1, NOP14, RP11-1036F1.1, GPR61, FASTKD4, RNPEP, NDUFS2, CYB561D2, SPDYE19P, PMM1, MCRS1, UCK2, MRPL32, DDT,
MYBL2, HAX1, HDHD5, TIMELESS, NME1P1, TLCD3A, TIMM23, RP3-461F17.3, TWNK, DCUN1D5, RUSC1, TRAP1, PAICS, RPS19BP1, NAXE, RNF4, ZDHHC16, FEM1AP2, PMPCA, DNAJA3, PRDX3P3, ANKRD63, UQCRC1, BCL2L13, POP1,
TUBG1, RFPL3S, PGAM1, RP11-385M4.3, RP3-342P20.2, RP11-98L5.5, AC009014.3, NUP210P1, PFKM, EMC9, ZNF474, SLBP, AC069154.4, MCAT, RPS2, AKR1B1P6, RRS1, CDK20, MSTO2P, CDC20P1, ABC9-43961700F1.1, BPIFA4P, OXSM, RP11-573D15.1, GOT2,
IFRD2, CTD-2343P13.1, TROAP, MRPS34, STRAP, MRPL28, ERAL1, NEK4P2, PFDN6, DKKL1, PRAMEF26, AC090505.5, KRT18P4, RP11-234B24.6, RP11-615I2.3, LARS2, RP11-544H14.1, MED15P6, AC007136.1, CEACAMP5, PHF5A, RP4-593A12.1, GAMTP2, MRPS33P3, AVEN,
OR6C4, KRTAP9-3, YKT6, IGHV2OR16-5, FEM1AP4, RFPL3, MTX1, NUTM1, FAM220BP, RP11-48O20.5, RP11-478B9.3, CABCOCO1, APOO, MIPEP, CCL17, IDH3A, CYC1, ZP3, LLNLF-136C3.1, RP11-740D6.3, HNRNPA1P69, OTOG, ANKS6, RPL21P18, TAAR5,
ACTR1A, TMEM97P2, PRDX5, CCDC149, SDHB, U2AF2, MTND2P20, CTPS1, AC073150.6, RP11-158L12.2, ASIC1, OR5B3, KCNK16, UBL3, CS, EXOSC3P2, VDAC2, RP11-434C1.5, GOT2P3, TEAD4, OR52A1, AF121897.4, MED15P7, QRSL1P2, RP11-88L20.1,
RP11-118D22.3, AKR1D1P1, OLIG3, KRTAP10-10, AC004987.10, CBR1, RP11-249C24.12, CA15P1, AL133247.3, VDAC1, RP11-224O19.5, YARS2, COPS8, HNRNPA1P40, RUVBL2, RP11-575G13.3, RP4-663N10.3, MAGEB5, TRNP1, PDCD5, AC073091.2, CENPM, RP11-359P18.5, RP11-758H6.1, NMU,
HMGN1P33, GGTLC4P, RGS20, RP5-1059H15.1, NDUFV2, TECTB, MIPEPP1, PKIB, MTCYBP10, ALKBH2, SAMM50, FAM174C, RP11-278L15.3, GPHA2, RP4-663N10.2, RTCB, TP53TG3GP, TEX38, AC007908.1, KRTAP9-2, MTHFD2P4, EEF1GP5, PRAMEF17, HYAL6P, SNAPC2,
NOLC1, PHB2, STRCP1, ACO2, RP11-21G20.4, TBC1D22A, DUSP14, SOST, TFB2M, CDK2, LTAP1, MS4A4E, RP11-638O6.1, RABL2B, PARL, RP11-423H2.1, TSSK5P, FLYWCH1P1, YDJC, E2F4, UNC93B6, GPR3, ERGIC1, GLRX2, RP4-614C10.1,
CCNB1IP1P1, POLD2, TMEM273, HMBS, RP11-278L15.4, MYCLP2, ATP5MC1, ELOCP32, STUB1, VAX2, RPS12P15, GGTLC5P, RP11-427E4.1, RP11-98P2.1, UGT3A2, UBQLN4, PRPF19, SSRP1, CIMIP4, JADE2, ERI3, CTC-327F10.1, RBFA, GRPEL1, MRPL23
